Organism: Homo sapiens
Source: ChEA3, Enrichr query co-occurrence library
Content: the 300 genes that most often appear with the factor in gene lists submitted for enrichment analysis

Co-occurring genes (299):
AURKB, EGR1, BHLHE40, HOOK2, NCOA3, HSPB1, TINAGL1, REXO2, CHEK2, DDR2, PRSS8, WFDC2, LGALS1, ELF3, FOS, HOOK1, CKB, TXNIP, CSTB, LRIG1, ID1, ETV4, VSIG2, ID3, PXDN,
APOE, TENT5B, KLF4, CDH15, ALPL, GDF15, SOX2, PTP4A3, FOSL1, IFITM1, DDIT4, CLDN7, ASS1, SERPINB8, LONP1, FZR1, CYP1B1, IGFBP2, COL1A1, CRABP2, FZD9, ADM, GJA1, PLPPR3, ETV5,
PERP, CD68, FANCA, ACTA2, DLEC1, GATA3, IER3, VIM, MELTF, FGFR1, ITGB4, CAVIN1, RAB25, S100A6, SLC7A5, TGFBI, GJB3, CCND1, PMEL, IGFBP3, EFEMP1, MT2A, ITM2C, CCN1, KLF2,
PHLDA1, TFAP2C, MYBL2, IRF6, PLAU, LAD1, CEBPB, KLF5, HMGA1, POU5F1, TNNT1, GADD45A, UPP1, JUP, KRT8, TCF7L1, FST, KRT19, VSNL1, SERPINE2, PRNP, ATP1B2, LGALS3, JUNB, EPCAM,
JUN, FADS1, BST2, NPPC, ATF3, TNC, CDKN1A, CXXC1, STOM, FSCN1, DPYSL2, KRT18, SHISA2, ANXA1, GADD45B, LAMB3, LOXL2, OTX2, MYC, CCN2, SNAI2, TFPI, THBS1, TPM1, PCDHB16,
CXCR4, CENPF, FZD7, SALL4, AQP3, PKN1, IFITM3, LGALS3BP, GPRC5A, SLC2A1, TGIF1, EPHA2, COLEC11, CA2, DMKN, SLC38A1, KRT17, ZIC2, TNFRSF12A, DUSP12, CLDN4, BMP7, TIMP1, DSP, TAGLN,
AHNAK, RBM47, ENO2, CNRIP1, NDRG1, CYP26A1, TUBA4A, CACNA1A, PGF, DUSP5, SERPINE1, CNTN1, SPARC, ENC1, CELSR1, TUBB6, MFAP4, LEF1, IL6, ZFP36, TOP2A, SOX9, BMP4, ITGA5, PPL,
CPA4, NANOG, FRMD6, COL17A1, PACSIN1, EFNA1, POLR1G, IRF7, CRABP1, STC2, DLL1, OLFML3, COL9A2, FGFBP1, SLC29A1, GRHL3, FGFR3, PRDM1, FZD2, VCAN, MRPS12, FASN, TWIST1, SOCS3, CYP2S1,
SIX4, SOAT2, BAMBI, ACKR3, PHLDA2, FOXC1, SMIM29, HBEGF, EFNA2, TUBB2A, TMEM54, CD9, RGMA, ANGPTL4, DDR1, KRT5, PLK1, ARID4A, SGK1, EPAS1, NR4A1, LAMC2, S100A4, TACSTD2, ANPEP,
LAMA1, BMP2, PKP3, AP1M2, KIT, HSPB8, TMEM40, FOXC2, TIMP3, BCL11A, MYCN, SCNN1A, TRIM29, TAGLN2, S100A9, MMP25, H1-2, SOX4, ARTN, IRS2, GATD3, ZFP36L2, PDGFRA, KLF6, WNT5A,
RASL11B, RRM2, NNAT, IGFBP6, PKP2, KRT7, LGALS12, SPOCK2, ALDOC, FHL2, SDC4, OTX1, HSPA2, HHAT, CGNL1, SOCS2, SIX1, SOX10, ACTC1, LMNA, ARHGDIB, H19, GRB7, KRT14, PMAIP1,
SOX17, KIF1A, TBX3, MKI67, THY1, RORA, SMAGP, NEURL1, FLNB, RND3, MLF2, BAG3, EOMES, INHBB, MDK, FLRT3, CCND2, CBLC, PDLIM7, HSD17B14, MRTFA, FOXA3, BIRC5, FOXQ1

Transcription factor: SOX15 (SRY-box transcription factor 15)
